DLX3 (distal-less homeobox 3)
Homo sapiens, ChEA3 tissue library, endocrine glands

Content: genes co-expressed with the factor in samples of this tissue

Co-expressed genes (300):
S100A5, COX4I2, SYCE1L, COXFA4L2, S100A1, PPDPF, RSPO4, HCN4, CLDN3, ECI1, NFKBIL1, CTXN1, OR7E28P, AC012314.1, AC012314.2, AC012314.3, AC012314.4, AC012314.5, AC012314.6, GGTLC2, CXCL17, IRX2-DT, CRIP2, S100A6, RAB25,
LCN6, CRIP1, PDLIM4, GJB3, KRT18, ABHD12, PSMC1P5, F8A1, UBE2QL1, DDAH2, EFEMP2, TMEM141, LOC401913, DAPL1, MUC1, ENTPD2, RP11-302F12.1, ERP27, AP1M2, LAD1, RNF224, INO80B-WBP1, CD164L2, NHERF2, PRSS8,
AIP, KLK5, CRYGN, RASD2, PLAAT3, ZBTB42, CHI3L2, IGFALS, AGPAT2, RALY, TRBV7-1, C19orf33, ZNF524, INPP5K, RAMP2, ABHD14B, KCNK15, FOLR1, MXRA8, MFSD6L, LHPP, TNFSF12-TNFSF13, VSIG2, MTND4LP1, CST5,
NENF, DRAP1, CCL17, GGT1, MAL, FOXS1, NUDT8, RAB11B, LSR, KRT8, MACROD1, AL355480.3, RTN4RL2, OR51E1, FOXP4, S100A13, C1QTNF5, CLDN9, ZBED2, TSTD1, CDC42EP5, TMPRSS6, KRT19, TMEM238, DYNC2I2,
TMEM125, PALM, EPS8L1, CLIC3, JUP, BCL7C, ZNF579, SART1, REN, VEGFC, CNKSR1, S100A14, GNB2, ORMDL3, RP11-848P1.7, MGMT, OBP2B, RPS4X, ERFE, CAPN1, IGFBP4, PLEKHA4, EFHD1, SFTA2, ASS1,
GIPC1, SSH3, IGSF8, PRKCSH, TMEM54, INHBB, PGAP3, HNRNPUL2, TMEM98, CITED1, CD81, TPPP3, ISLR, MMP28, DNLZ, NUDT14, ZNF575, RP11-216M21.4, MZT2B, ALKAL1, FAM89B, PCK2, SEMA3F, CNN2, IGFBP6,
PATZ1, BCAM, B3GALT6, VASN, C1orf116, CIMAP3, DOK7, FBXL16, DMP1, UCP2, ZNF428, ALOX15B, GFRA2, OR7E102P, CAPNS1, RPS28P7, EVPL, CORO1B, C1QL1, ZNF865, VGLL1, ANKRD65, COPZ2, TSPO, TRIR,
PPP1R11, AGTRAP, RP11-345J4.6, OR2S1P, PPARD, KDF1, AMY1C, EEF1G, ESPNL, GARIN5A, WFDC2, SCRN2, EMC10, CST6, PRKAR1B, HIGD1B, RPL24, CHPF, CCDC106, PNMA6A, TMED3, HRAS, TMT1B, CRYAB, CYBA,
AGPAT1, RTN4R, PRRX2, ZNF319, ST6GALNAC2, CYGB, FUCA1, CTD-3141N22.1, YIPF2, CTDNEP1, VAMP8, RPL12, GGCT, B3GNT3, ETV4, RFXANK, CLIP3, RP11-420C9.1, MARCKSL1, RPS18, AC016629.7, UBTFL6, LGALS3, STXBP2, CPTP,
CDK18, CITED4, KDELR1, LCN12, MRGPRE, DNAJB2, SDCBP2, AC072052.7, CCDC85B, CD248, TMC4, BOK, SLC6A13, TCF15, DEAF1, AGER, CTD-2218G20.1, NBL1, BACC1, CLDN23, ASCC2, GNL1, TTC9, PEF1, SACK1H,
DNASE2, XXCOS-LUCA11.5, SIGIRR, KLK7, C1orf210, BCL2L10, P3H3, CCHCR1, SCX, BNIP3P23, SMIM29, METRNL, RP1-15D7.1, CHMP2A, ERBB2, LPAR5, FKBP8, CLEC3B, TNFSF12, SSX2, PCGF2, MYH14, RNF187, F8A3, GGTLC1,
LKAAEAR1, RPL9P8, THY1, CXXC5, ARL9, PRPF6, SSBP4, NPW, COL8A2, SEPTIN8, TICAM1, GHDC, PKP1, CHMP6, ACAA1, RPS12, TACSTD2, PLCD1, INF2, CENPB, RP11-216L13.16, NRGN, RAB34, SF3A2, MOB2
